Organism: Homo sapiens
Source: Harmonizome dataset HMDB Metabolites of Enzymes
Set type: metabolite
Association: protein-metabolite associations by manual literature curation
Measurement: association by literature curation

Genes (34):
MOGAT2, PNLIPRP1, PNPLA4, CPT1A, APOE, DGAT1, CEL, MOGAT3, APOA5, LPL, LIPF, CPT1B, CPT2, PNPLA3, CETP, MOGAT1, LIPC, PNLIP, CES1, P4HB, SLC27A1, APOC3, APOA1, CD36, LIPA,
PNLIPRP2, APOB, APOA4, PLB1, LIPE, DGAT2, MGLL, LIPG, MTTP

Set: TG(24:1(15Z)/18:3(6Z,9Z,12Z)/20:4(8Z,11Z,14Z,17Z))
Link: http://www.hmdb.ca/metabolites/HMDB52184
